GO term: phosphatidylinositol 3-kinase complex, class III, type II
Species: Canis lupus familiaris
Database: Gene Ontology annotations
Description: A class III phosphatidylinositol 3-kinase complex that is involved in vacuolar protein sorting (VPS) via endosomes. In budding yeast, this complex consists of Vps30p, Vps34p, Vps38 and Vps15p.
Identifier: GO:0034272
Parent terms: is a phosphatidylinositol 3-kinase complex, class III
Aspect: cellular component
Evidence codes: IBA biological aspect of ancestor; IEA electronic annotation

Genes annotated directly (5):
- BECN1 (beclin 1): part of, IEA
- BECN2 (beclin 2): part of, IBA; IEA
- PIK3C3 (phosphatidylinositol 3-kinase catalytic subunit type 3): part of, IBA; IEA
- PIK3R4 (phosphoinositide-3-kinase regulatory subunit 4): part of, IBA; IEA
- UVRAG (UV radiation resistance associated): part of, IBA
